# PD120646

Organism: Homo sapiens
Source: Probes & Drugs

Targets (6):
- FFP: biochemical pActivity 4.4
- FTL (ferritin light chain): biochemical pActivity 4.6
- GAA (alpha glucosidase): biochemical pActivity 5.9
- LMNA (lamin A/C): biochemical pActivity 4.7
- MAPT (microtubule associated protein tau): biochemical pActivity 4.6
- NPSR1 (neuropeptide S receptor 1): biochemical pActivity 5.0
